# ZNF568 (zinc finger protein 568)

Organism: Homo sapiens
Source: ChEA3 tissue library, urinary
Content: genes co-expressed with the factor in samples of this tissue

Co-expressed genes (300):
ZNF793, ZNF829, AP4S1, ZNF268, CEP43, ZNF8, SCAI, OPRD1, SAG, ZNF549, ZNF674, FAM227A, FAM221A, ZBTB8B, MTO1, HNRNPA1P54, ZFP14, ZNF26, PDE12, RP11-111M22.2, KIR3DX1, TCEANC2, GPR82, ZNF169, RNFT2,
ZNF774, ZNF382, ZNF570, GK5, ZNF891, CTCFL, ZNF273, USP8, ZNF483, FRRS1L, C2orf81, HINFP, OR7D2, ZNF70, ZNF557, XPNPEP3, TAF8, SLC24A4, ZNF234, CFAP107, KCNA7, RP11-307A17.2, MYCBPAP, DNAL1, ZNF283,
ZNF546, CRX, TMEM236, ZNF765, ZNF470, ZNF99, TCF23, PAAF1, P2RX5-TAX1BP3, RPS6KA5, ZNF835, GPALPP1, HELB, CIMIP5, GOSR1, SLC60A2, MPLKIP, MAPKAPK5, C5AR2, BCAS4, ZNF843, ADGRD2, RAD51D, MORN3, ZNF264,
NPFFR1, BEND2, ZNF506, ZNF225, SLC27A5, RP11-386I23.1, RP11-44F14.1, LYRM7, ZNF431, ZNF726, WDR31, RP11-286N22.8, ZNF347, AGO3, ZNF556, CNKSR3, NLRP12, RP11-586D19.1, ZBTB3, ZFP82, CTD-2521M24.4, CTRC, CA6, TSLIG3C, TCEANC,
ZNF383, RP11-169L17.3, KCNB1, ORC4, ZBTB25, PCDHGA8, ZKSCAN3, FAM9C, DNAJC24, STRC, TMEM266, PLEKHD1, A1BG, SLC25A45, ZNF490, DMBT1L1, TLCD2, C12orf76, FBXO48, GFOD2, CYP1A2, MRPS17P1, THAP6, CFAP97D1, SLC25A16,
SLC26A8, CEACAM8, ZNF714, RBM28, C3orf62, MOGAT3, MPV17L, PXMP4, PCDHA9, CASP16P, NKAP, DRAXIN, ZNF844, SVOP, GRM6, CCL16, SLC19A4P, SPN, ATP6V0A2, CA5B, SCAND2P, ELMOD3, ZNF716, DNAAF1, SFT2D2,
MTPAP, ASB18, CCDC38, TMEM67, IL12RB1, OTUD6A, ZNF429, OR51E2, RP1-217P22.2, ZBTB8A, RILPL2, WTIP, ABHD1, METTL21A, NEK5, SPP2, ZC3H12D, GALR1, IARS2P1, DHODH, RILPL1, BCL2L14, GFI1B, DNAH2, UBXN2A,
C1orf167, ZNF492, KIF6, PTGES3L, USHBP1, RBM22P2, ZNF430, LRCH3, SLC35A3, ZNF37BP, SMYD4, SSTR2, LINC02210, KIN, IZUMO2, EFCAB11, WDR97, RNF115, HAMP, HAUS3, KCTD19, RP11-270M14.1, ZNF397, NIBAN3, TRAPPC2,
TOR1AIP2, RPLP0P2, CTD-3006G17.2, GTF2IRD2, CHST12, IRGQ, SLC4A5, MLANA, ZNF665, DRC8, NRDE2, CLN5, CCDC27, CORIN, FCAR, RP11-58E21.1, NOS2P3, ZNF329, AL354828.1, ZCCHC8, FBXL18, TMEM239, CSPG4P12, SPATA21, TERB1,
ZNF200, HEMK1, ZNF567, PRLHR, MS4A10, VPS53, RP11-570L14.1, GABPB2, LRRD1, ZNF850, SAR1B, FCRL2, CTD-2026D20.3, ZNF675, CACNA1A, CTD-2206N4.4, ORC6, ZNF619, RP11-226E21.4, HERC4, TBC1D27P, CSF2RA, ZNF814, LRTOMT, ARL17B,
CIBAR1P2, TAS2R4, FAAP24, CHST6, ABHD18, SLC13A5, HOATZ, PCBD2, SV2C, RP11-266L9.1, AMD1P4, CIROZ, TRMT10B, UQCRHL, TTC16, OLA1P3, RP4-701O16.5, LRIG2, ZNF660, RDH13, PRR23C, ATP1B4, SNX29P2, ZNF620, PSMG4,
NUBPL, RP11-77H9.1, FERRY3, AP5S1, DZANK1, ECT2L, DAND5, ZNF677, LY9, USP29, ZNF426, RFTN2, CA5A, AL049794.1, MPIG6B, AC105339.1, P2RX4, CTB-134H23.3, ARL11, BNIP3P28, TVP23C, MTND2P12, ZNF445, BMPR1A, ZNF713
